# congenital nonspherocytic hemolytic anemia 9

Organism: Caenorhabditis elegans
Source: Alliance of Genome Resources disease annotations
Evidence codes: IEA electronic annotation

A congenital nonspherocytic hemolytic anemia that has material basis in hemizygous or heterozygous mutation in the GATA1 gene on chromosome Xp11.

Associated genes (1):
- elt-1 (GATA-type domain-containing protein;Transcription factor elt-1): implicated via orthology, IEA based on GATA1 (Hsa)

Identifier: DOID:0051008
Synonyms: CNSHA9; HAEADA; Hemolytic Anemia due to Elevated Adenosine Deaminase; Hemolytic Anemia due to Elevated Erythrocyte ADA
Parent terms: is a X-linked recessive disease; is a congenital nonspherocytic hemolytic anemia
